Organism: Homo sapiens
Source: Enrichr library MAGMA Drugs and Diseases
Set type: genes mapped to variants associated with a trait
Resource: https://github.com/nybell/drugsets/tree/main/DATA/GENESETS

Genes (21):
ADRA1A, ADRA1B, ADRA1D, ADRA2A, ADRA2B, ADRA2C, CHRM1, CHRM2, CHRM3, CHRM4, CHRM5, CYP2D6, DRD1, DRD2, DRD3, DRD4, DRD5, HRH1, HTR2A, HTR2B, HTR2C

Set: Levomepromazine
